bone development (GO:0060348)
Homo sapiens, miEAA, GO Annotations indirect mature

microRNAs (289):
hsa-let-7a-5p hsa-let-7b-5p hsa-let-7c-5p hsa-let-7d-5p hsa-let-7e-5p hsa-let-7f-5p hsa-let-7g-5p hsa-let-7i-5p hsa-miR-1-3p hsa-miR-101-3p hsa-miR-106a-3p hsa-miR-106b-5p hsa-miR-1199-5p hsa-miR-1202 hsa-miR-122-5p hsa-miR-1236-3p hsa-miR-1237-5p hsa-miR-1238-3p hsa-miR-124-3p hsa-miR-1252-3p hsa-miR-125a-3p hsa-miR-125a-5p hsa-miR-125b-1-3p hsa-miR-125b-5p hsa-miR-127-3p
hsa-miR-1275 hsa-miR-1281 hsa-miR-1285-3p hsa-miR-129-5p hsa-miR-1294 hsa-miR-1298-5p hsa-miR-1299 hsa-miR-1306-5p hsa-miR-130a-3p hsa-miR-132-3p hsa-miR-133a-3p hsa-miR-135b-5p hsa-miR-136-5p hsa-miR-139-5p hsa-miR-142-3p hsa-miR-146a-5p hsa-miR-148a-3p hsa-miR-148b-3p hsa-miR-148b-5p hsa-miR-149-3p hsa-miR-149-5p hsa-miR-152-3p hsa-miR-155-5p hsa-miR-16-5p hsa-miR-17-5p
hsa-miR-181a-5p hsa-miR-181b-5p hsa-miR-181c-5p hsa-miR-181d-3p hsa-miR-181d-5p hsa-miR-183-5p hsa-miR-186-5p hsa-miR-187-5p hsa-miR-188-3p hsa-miR-18a-3p hsa-miR-18a-5p hsa-miR-18b-5p hsa-miR-1908-5p hsa-miR-1914-3p hsa-miR-192-3p hsa-miR-192-5p hsa-miR-193b-3p hsa-miR-196a-5p hsa-miR-1972 hsa-miR-199a-3p hsa-miR-199b-3p hsa-miR-19b-1-5p hsa-miR-200a-3p hsa-miR-200b-3p hsa-miR-203a-3p
hsa-miR-204-5p hsa-miR-205-5p hsa-miR-206 hsa-miR-20a-5p hsa-miR-20b-5p hsa-miR-211-5p hsa-miR-212-3p hsa-miR-212-5p hsa-miR-215-5p hsa-miR-218-5p hsa-miR-219b-5p hsa-miR-22-3p hsa-miR-221-3p hsa-miR-222-3p hsa-miR-223-5p hsa-miR-2276-5p hsa-miR-2278 hsa-miR-23a-3p hsa-miR-23a-5p hsa-miR-23b-3p hsa-miR-24-3p hsa-miR-26a-5p hsa-miR-26b-5p hsa-miR-2861 hsa-miR-29a-3p
hsa-miR-29b-3p hsa-miR-29c-3p hsa-miR-301a-3p hsa-miR-3065-3p hsa-miR-30a-5p hsa-miR-3121-5p hsa-miR-3127-3p hsa-miR-3129-5p hsa-miR-3136-5p hsa-miR-3147 hsa-miR-3154 hsa-miR-3155a hsa-miR-3155b hsa-miR-3177-5p hsa-miR-3180 hsa-miR-3180-3p hsa-miR-3183 hsa-miR-3184-5p hsa-miR-3190-3p hsa-miR-3194-5p hsa-miR-3196 hsa-miR-32-5p hsa-miR-320a-3p hsa-miR-320b hsa-miR-324-3p
hsa-miR-326 hsa-miR-331-3p hsa-miR-335-5p hsa-miR-339-5p hsa-miR-342-3p hsa-miR-34a-5p hsa-miR-3622b-5p hsa-miR-3658 hsa-miR-3664-3p hsa-miR-3665 hsa-miR-3667-3p hsa-miR-3668 hsa-miR-3680-3p hsa-miR-375-3p hsa-miR-376a-3p hsa-miR-376b-3p hsa-miR-377-5p hsa-miR-381-3p hsa-miR-382-5p hsa-miR-3927-3p hsa-miR-3935 hsa-miR-3972 hsa-miR-3978 hsa-miR-423-5p hsa-miR-425-3p
hsa-miR-4259 hsa-miR-4266 hsa-miR-4274 hsa-miR-4280 hsa-miR-4282 hsa-miR-4287 hsa-miR-4302 hsa-miR-4316 hsa-miR-432-3p hsa-miR-432-5p hsa-miR-4425 hsa-miR-4433a-3p hsa-miR-4439 hsa-miR-4458 hsa-miR-4468 hsa-miR-4469 hsa-miR-4481 hsa-miR-4488 hsa-miR-449b-3p hsa-miR-4500 hsa-miR-450b-5p hsa-miR-4519 hsa-miR-4540 hsa-miR-455-3p hsa-miR-4635
hsa-miR-4642 hsa-miR-4645-5p hsa-miR-4655-5p hsa-miR-4665-5p hsa-miR-4667-3p hsa-miR-4673 hsa-miR-4677-3p hsa-miR-4685-3p hsa-miR-4691-5p hsa-miR-4697-5p hsa-miR-4706 hsa-miR-4723-3p hsa-miR-4735-3p hsa-miR-4738-3p hsa-miR-4745-5p hsa-miR-4749-5p hsa-miR-4768-3p hsa-miR-4782-5p hsa-miR-4793-5p hsa-miR-4799-5p hsa-miR-484 hsa-miR-489-3p hsa-miR-495-5p hsa-miR-503-5p hsa-miR-507
hsa-miR-5089-3p hsa-miR-516a-3p hsa-miR-516b-5p hsa-miR-5189-3p hsa-miR-5193 hsa-miR-5194 hsa-miR-5195-5p hsa-miR-5196-3p hsa-miR-519d-3p hsa-miR-520d-5p hsa-miR-526b-5p hsa-miR-532-3p hsa-miR-548v hsa-miR-557 hsa-miR-5585-3p hsa-miR-5682 hsa-miR-5706 hsa-miR-572 hsa-miR-577 hsa-miR-595 hsa-miR-605-5p hsa-miR-6073 hsa-miR-6128 hsa-miR-613 hsa-miR-615-3p
hsa-miR-636 hsa-miR-642a-5p hsa-miR-648 hsa-miR-6507-3p hsa-miR-6507-5p hsa-miR-651-5p hsa-miR-6510-5p hsa-miR-6515-3p hsa-miR-663a hsa-miR-670-3p hsa-miR-6734-5p hsa-miR-6735-3p hsa-miR-6738-5p hsa-miR-6749-3p hsa-miR-6751-3p hsa-miR-6751-5p hsa-miR-6755-5p hsa-miR-6756-3p hsa-miR-6758-5p hsa-miR-6769b-3p hsa-miR-6771-5p hsa-miR-6778-3p hsa-miR-6780a-3p hsa-miR-6784-5p hsa-miR-6786-3p
hsa-miR-6787-5p hsa-miR-6792-3p hsa-miR-6795-3p hsa-miR-6803-5p hsa-miR-6804-5p hsa-miR-6807-5p hsa-miR-6811-3p hsa-miR-6816-5p hsa-miR-6826-3p hsa-miR-6831-5p hsa-miR-6832-3p hsa-miR-6833-5p hsa-miR-6838-3p hsa-miR-6846-5p hsa-miR-6847-3p hsa-miR-6848-5p hsa-miR-6856-3p hsa-miR-6856-5p hsa-miR-6871-3p hsa-miR-6881-3p hsa-miR-6887-3p hsa-miR-6888-5p hsa-miR-7-5p hsa-miR-7109-5p hsa-miR-7111-3p
hsa-miR-7114-5p hsa-miR-744-5p hsa-miR-767-5p hsa-miR-7974 hsa-miR-8066 hsa-miR-8074 hsa-miR-875-3p hsa-miR-888-3p hsa-miR-92a-3p hsa-miR-92b-3p hsa-miR-93-5p hsa-miR-941 hsa-miR-943 hsa-miR-98-5p
